# Lung_Daniel09_177genes

Organism: Homo sapiens
Source: GeneSigDB
Tissue: Lung
Study organism: Human
Platform: affy_U133Plus2
Source paper: PMID 19351829, SuppTableC1

SuppTable C. Differentially Expressed Genes: Probability > 0.88 and absolute FC > 2; wXGvsCLX

Genes (171):
PPP1R12A, ACSL3, HELLS, LNPEP, AC139256.2, TSPAN7, FAM110A, PSD3, TAF1D, CENPI, JMJD1C, BMPR1B, SRGAP2, BDKRB1, PARP9, FUS, KIF19, COL9A3, PHETA2, PGF, GPRASP1, ATP2B3, PPP4R4, KREMEN1, COMMD8,
C1QL1, ESRRB, MIMS2, FZD10, MTCL2, VWA1, PCYT1B, RNF213, LOXL4, SHD, CEP68, PKP4, CDK17, DDX17, DDR1, MED14, METTL9, UQCC6, PNPLA4, CLASP1, STK35, ARHGAP21, COX18, NIPBL, ASPNAT,
NRXN1, SNTA1, NEAT1, OTUD4, SCGB1D1, L1CAM, HDAC6, COX4I2, NFATC2IP, SLC20A1, SRP54, RSL24D1, SEPSECS, RP11-368J21.2, PDPK1, ZNF224, SLC7A11, ZXDC, RALGAPA1, NPHP3, HAGHL, PLXNB2, RASA2, DERA, ABTB1,
RCHY1, RSPO4, KIAA1217, PXMP4, NAV2, MOSMO, MPPED1, MUM1, EPHA8, SPON2, SUN1, BHLHE41, GPD2, WNT4, MPI, OPRK1, DUOX1, SLC75A1, CDKAL1, GAB3, MYT1, CARHSP1, CST3, ARHGEF4, CDKN1C,
LAMA5, RNF125, PPID, PAQR3, WASHC4, NAF1, TFAP2E, MRPL48, KANK2, BLOC1S4, CRLS1, SEC61B, ZNF75A, ECHDC2, EFHC2, ARSD, COMMD1, GNG8, MRTFB, VPS37D, CTC-774J1.2, CASK, MYBL1, SRPK3, FMR1,
OAF, ZC3H7A, TRIO, SLC44A2, AC012621.2, TOP2A, CLIP1, AMN, DLAT, ARID1B, AC087886.1, UMODL1, ITPR2, XIAP, USP9X, USP31, CABIN1, OLFML2A, MXRA5, MSH4, ACKR3, RPL23AP1, POLA1, KDM6A, MAGED1,
TGFBR1, PAN3, F2R, RABGAP1, PLA2G12A, DNAJA4, SMG1, CNTRL, ARL9, ATG16L2, CCDC78, RTN4, FGFR3, DEXI, KMT2C, TRHDE, SPON1, CCNY, KCNQ1OT1, HHAT, ZNF496
